lungresistance
Homo sapiens, Harmonizome dataset GeneRIF Biological Term Annotations

Set type: biological term
Association: gene-biological term associations from literature-supported statements describing functions of genes
Measurement: association by literature curation

Genes (7):
LRP1, MVP, ERCC1, ABCC1, MAPK14, ABCB1, ABCG2
